Organism: Escherichia coli K-12
Source: Gene Ontology annotations
Aspect: biological process
Evidence codes: IBA biological aspect of ancestor

Genes annotated directly (1):
- adk (adenylate kinase): involved in, IBA

Further genes annotated to more specific terms (43):
add, amn, apt, carA, carB, dcd, dut, gmk, gpt, gsk, guaA, guaB, guaC, hpt, prs, purA, purB, purC, purD, purE, purF, purH, purK, purL, purM,
purN, purT, purU, pyrB, pyrC, pyrD, pyrE, pyrF, ribF, tdk, thyA, ubiX, udk, udp, umpG, umpH, upp, yfbR

GO term: nucleoside monophosphate metabolic process
The chemical reactions and pathways involving a nucleoside monophosphate, a compound consisting of a nucleobase linked to a deoxyribose or ribose sugar esterified with phosphate on the sugar.
Identifier: GO:0009123
Synonyms: nucleoside monophosphate metabolism
Parent terms: is a nucleoside phosphate metabolic process
Child terms with annotated genes: nucleoside monophosphate biosynthetic process (41); nucleoside monophosphate catabolic process (3); purine nucleoside monophosphate metabolic process (24); pyrimidine nucleoside monophosphate metabolic process (17); FMN metabolic process (1)
